Set: KEGG_MEDICUS_REFERENCE_MYOSIN_THICK_FILAMENT
Species: Homo sapiens
Database: MSigDB 2026.2.Hs, KEGG MEDICUS pathways
Description: Pathway Definition from KEGG: Actin_thin_filament == (MYH+MYL+MYBP) == TTN == (MYOM,TCAP) == M-band,Z-disc. Myosin thick filament. Pathway ID: N01817. Pathway type: Reference. Pathway class: nt06539 Cytoskeleton in muscle cells.
Exact source: N01817

Members (29):
- MYL2 (myosin light chain 2)
- TCAP (titin-cap)
- MYL1 (myosin light chain 1)
- MYH13 (myosin heavy chain 13)
- MYBPC1 (myosin binding protein C1)
- TTN (titin)
- MYBPC2 (myosin binding protein C2)
- MYBPHL (myosin binding protein H like)
- MYH7B (myosin heavy chain 7B)
- MYL5 (myosin light chain 5)
- MYH2 (myosin heavy chain 2)
- MYH1 (myosin heavy chain 1)
- MYBPH (myosin binding protein H)
- MYH6 (myosin heavy chain 6)
- MYL4 (myosin light chain 4)
- MYL3 (myosin light chain 3)
- MYH15 (myosin heavy chain 15)
- MYBPC3 (myosin binding protein C3)
- MYOM2 (myomesin 2)
- MYL7 (myosin light chain 7)
- MYH8 (myosin heavy chain 8)
- MYL11 (myosin light chain 11)
- MYOM3 (myomesin 3)
- MYH7 (myosin heavy chain 7)
- MYH3 (myosin heavy chain 3)
- MYH4 (myosin heavy chain 4)
- MYH11 (myosin heavy chain 11)
- MYOM1 (myomesin 1)
- MYL9 (myosin light chain 9)
